# EBF1 (EBF transcription factor 1)

Organism: Homo sapiens
Source: ChIP-Atlas target genes
Method: ChIP-seq peaks within 1 kb of the transcription start site, averaged over public experiments; at most 1,000 genes are listed

Genes ranked by mean peak score (1000):
CLIC4, FYN, DUSP12, DNM2, IDI1, MLEC, TXNDC11, POMP, NFATC4, TMEM42, HOMEZ, C2orf42, BAX, MCCC1, ETFA, CFAP276, MRPL38, OSCP1, PLS1, HCFC2, GLT8D2, TMEM130, SH3GLB1, CD79A, TFRC,
TLN1, CREB3, MAPK8, IDH1, PXMP4, R3HCC1, PCGF1, CCDC146, RPS11, MTHFD1, NEURL2, CTSA, TBC1D13, MTMR6, BRPF3, SLC3A2, SCD, NHEJ1, STPG2, FBXO46, IL6ST, PRPSAP2, CDC73, AIRIM, TRIM38,
TIMM44, PPM1A, PRMT1, RPL13A, GLRX, PAGR1, SYCE2, MYBL2, PITPNB, DRC8, HNRNPA2B1, CBX3, YTHDF2, SELENOI, ADGRF3, TM9SF1, RUNDC1, PTGES3L-AARSD1, PTGES3L, GLRX5, PARP2, TENT5C, SAP30BP, RECQL5, GALK1,
SLC44A2, RCOR1, PSMG2, CEP76, RTN3, CHCHD3, RABGAP1L, NAGLU, TACC1, PALB2, DCTN5, SVBP, ERMAP, GH1, C2orf69, MTMR14, NSD2, BPGM, IFNAR2, SPG21, HIRIP3, TXNL4A, RBFA, ABCA7, CD79B,
DENND3, SYNGR4, RPAIN, NUP88, SLC30A5, SLC35D1, CD164, COMMD8, LUC7L2, FMC1-LUC7L2, FMC1, TAF13, PRPF39, SERF2, RNF43, CD19, FAM204A, ELL3, RASGRP2, DBNDD1, CS, ZNF143, CFLAR, C15orf62, SUSD6,
SMPD3, RHOG, WDR77, ATP5PB, MNT, SKA3, MRPL57, GABARAPL2, SIDT2, SPAG9, PPP1R18, TTC8, SEC14L1, PPP1R21, SIPA1, GSTM4, GHRL, CEP126, NFKBIL1, ATP6V1G2, NAV2, SNRPD2, QPCTL, NCOA3, BAZ2A,
GBE1, GPSM3, H4C15, H4C14, NDUFAF3, DALRD3, C16orf54, TRMT1, LIMD2, BIN2, CYBC1, GALNT10, CBLL1, RPS6KA1, STIM2, CRY2, RFX5, LPAR5, EIF3K, NAA16, MTRF1, PKN2, PAN2, MAP4K1, SEPTIN2,
HDLBP, MAP3K4, ZBTB26, PPP3CB, ZZEF1, CYB5D2, ENTPD6, HBP1, GPER1, CCDC102A, ADARB1, TPP1, AVPI1, MXD1, GGTA1, CASP8, ARIH1, ZNRD2, SSH2, YBX3, TMBIM1, FTH1, NHLRC2, DCLRE1A, TMEM37,
ATL3, CNNM2, GGA1, SEPTIN9, WDR3, GDAP2, REEP6, PCSK4, CACFD1, GNGT2, ABI3, BRI3BP, RGL2, DYRK1B, WASHC4, MS4A1, NOL4L, CYB561D1, VPS4B, UBAP2, AHCYL2, FAM185A, ELAPOR2, ZNF438, UBALD1,
FZD1, CPLANE2, DRC4, DOK3, UBR5, LAGE3, RNASEH2A, EIF1AD, BANF1, VMA12, POLDIP2, METTL21A, ITPR2, TOR1B, DNAJB2, FCHO1, GBA1, AGRN, INSR, ZNF589, UGP2, BROX, AIDA, HIP1, TXNDC16,
GPR137C, PRC1, SRBD1, N4BP1, IDE, ZNF674, NIBAN3, LRRC56, PTAFR, PLPBP, FNDC5, ARFGAP1, SPRED2, ATP6V1G1, RNF41, PALM2AKAP2, DAG1, PAPOLG, NGRN, POLD4, TBC1D22A, IFNLR1, SLC2A5, U2AF2, BATF2,
IKBIP, APAF1, LMBR1, PHLPP1, MBD6, RPL21, SHPRH, ZNF48, TRIOBP, WDR93, PEX11A, ZNF555, SMIM14, SAMD9, NMT1, DCAKD, WDR81, RTN4, TREX1, RAB38, ZNF496, DUSP1, PTPN13, CDC20, B3GALNT2,
PRR14, SYPL1, SUPT20H, NADK, TUBA1C, PRRT2, PISD, OIP5, NUSAP1, NPAS1, POU2AF1, TMEM18, CCM2, PIK3R2, ANKRD13D, SIDT1, RASGEF1B, ROM1, EML3, PAM, YARS1, S100PBP, ADO, LRRC42, IFT25,
ATAD1, NACC1, CSK, CD38, RBM4, NUTF2, CENPT, THAP5, DNAJB9, IL4I1, CSNK1G1, DPP9, APLP1, MARCHF7, FAM86B2, SUCLG1, WBP4, ELF1, USP53, CGAS, C22orf39, MPHOSPH6, LGALS8, PAG1, PREX1,
COA6, PPP1R3D, FAM217B, PMVK, PGBD2, KANK1, LAMC1, ERGIC1, FAM86B1, KNL1, ABLIM1, ATG16L2, CREM, TCF7, AK7, CDKN2AIP, LCK, NEK6, ZDHHC4, TET3, ARHGEF17, ARHGEF3, AHI1, ATAD3A, NAA25,
CAMTA2, PLEC, NEDD8-MDP1, NEDD8, GMPR2, CDYL, RTF2, RCBTB2, FAIM, AMACR, PARP8, ZNF207, CLNS1A, PIGV, RAD52, ZNF254, HSF1, BOP1, RCAN1, NDUFAF6, RB1, SUSD3, FAM135A, BCL7B, PPP2CA,
TMPRSS9, BLOC1S1, ARRB2, PHF5A, ACO2, VSIG10, NUP62, ATF5, UNC50, COA5, CCNE2, MLX, MTMR12, RASSF2, GTF3C2, WIZ, PES1, LPCAT3, TOM1, INTS6, ZNF605, RPL32, PPP6C, SLC25A45, SIPA1L1,
BTN2A1, NEIL2, SEMA4B, ELP5, CTDNEP1, ZNF436, TMEM229B, STEAP3, MPC2, DCAF6, PDE9A, TCP11L2, MIER3, MREG, ST6GALNAC4, CAPRIN1, MICU2, NCOA2, KRABD4, BLOC1S5, ZNF584, CDK9, MTHFD2L, ANKRD26, SNX3,
THBS3, MTX1, GINM1, MLF2, TSPAN3, ZNF785, CUEDC1, TSTD3P, MORC3, GLUL, RHOC, DLL3, DBNDD2, TFR2, SLC39A8, SZRD1, FERMT3, ZNF799, CRIP3, ZNF337, ADPRS, UQCC2, THOC5, CCNL2, CDK17,
CATSPERE, AGA, SNX17, EIF2B4, SH2B2, GPATCH8, AHCY, PPP1R11, EEF1AKMT2, AMPD2, ZNF497, KCNAB2, VMP1, PTRH2, RAVER1, TTYH3, MAP2K3, MTRNR2L8, MAX, BRD2, SELPLG, MTRNR2L2, MAFA, MICOS13, HSD11B1L,
TMEM222, CAMKK1, NAXD, ATL1, IDUA, NAA35, SDE2, DCAF4, NUMBL, MAPK1IP1L, PIH1D1, SHB, TOR4A, DCAF5, AURKAIP1, PEX10, TPD52L2, TNFAIP3, RIN2, SNRPC, MZB1, ZNF654, CGGBP1, XPR1, GRHPR,
PDGFRL, JUND, H6PD, CYSTM1, DUSP22, FDX1, ETV5, FAM76A, SEC61B, EEF2KMT, ALG2, ZFYVE19, DNAJC17, TMEM273, GTF3C4, DDX31, LIPH, CMTM8, IL7, CCDC33, OSBPL9, GPATCH3, CLCN3, CAPN1, SUSD1,
USP31, ADD3, FAM120B, DYNC2I1, SECISBP2L, SPRY2, CCT5, ATPSCKMT, MKLN1, EXOSC8, CELF1, LNPEP, TUBA4A, FURIN, EXOC5, AP5M1, FGD2, AMZ2, COP1, UNC13D, RBM47, SF3B2, SERTAD3, TTC38, WDR13,
PTK6, MRM1, RPS13, KCNMB4, COPS7B, BTF3L4, ARL14EP, CPNE2, ZNF491, ITGA4, UBE2V2, NSUN6, ARL5B, EFCAB6, EBI3, INKA2, FADS2, GSK3B, KTI12, TIPRL, CNN3, TUT4, NUDT17, DSTYK, HEMK1,
SMAD7, CHAF1A, TMEM161A, NSUN3, DHFR2, REPIN1, RACK1, MVB12A, BST2, PLEKHG5, NAPA, PTPRCAP, IRF5, POLI, TIPARP, DLL1, CMTM7, PPFIBP2, PNKD, FBH1, ANKRD16, FBXO3, TXNIP, NBEAL2, B4GALT1,
SEC11C, SDC4, DDX20, FADS1, UBN1, HPS6, SPNS1, VEGFB, PLEKHG2, MAP3K3, ACLY, SGK3, MAP3K8, RGL4, SLC25A42, PELI3, KLHDC2, CRY1, DISC1, BHLHE40, ZNF432, DDIT3, SLC1A1, DNAJC22, INO80B,
WAPL, CREB3L2, MXI1, AAMP, RAB10, STK40, CRYGN, CEP83, TLR9, JUP, ARHGAP45, POLDIP3, SH2D4B, TNFRSF14, EHD1, RNF44, TNF, PPP1R15B, PDPR, MYO1C, PSMD9, HPD, SMARCC1, DYNLT1, TNFAIP1,
IFT20, PIGF, CRIPT, CD24, HSDL2, COQ9, CIAPIN1, CCDC69, ZNF527, PACSIN2, TRAF4, HPCAL1, NUDT19, TNK2, KIAA1191, TRAFD1, AKT2, CD40, SDCBP2, GNAI3, PRKCSH, MTHFD1L, ODAD3, RAD51D, CNOT1,
CDK14, UPF3B, METTL23, JMJD6, P2RX7, ADCY4, EEPD1, CALR, TMEM50A, TMCO6, PDHX, APIP, POFUT1, PLAGL2, CLIC1, GOT2, USP9X, SMYD5, PCNX4, CCL4L2, CHPT1, MTA3, KDELR2, HACD3, SMTN,
NEURL4, ZNF574, ZBTB37, DORIP1, TMEM38A, EDNRA, CCL4, SNX6, TRIM33, YRDC, EIF2S2, C1orf122, C5AR1, SMARCD1, DEGS1, PRPF6, CCDC90B, LDB3, RIPOR3, HPS1, SLC16A11, TRAIP, UBE2N, ZFP3, EPB41L2,
NMRAL1, HMOX2, RASA2, TUBA4B, UBXN1, KIF9, TTC7A, MCFD2, GLYR1, ZEB1, DOK4, CLK2, IQSEC1, FNDC11, RIC1, ST6GAL1, STRIP1, SHKBP1, UBE2A, ANKRD36, PDE6D, ACSL3, ARC, IFRD1, MSN,
NFYA, ZNF710, VIPAS39, AHSA1, TC2N, SCAMP2, PRKAG1, OSBPL8, MAP3K2, NSD1, RAB29, KRT8, KLHL24, FKBP8, CORO2B, PDXP, VDAC3, STAM, ZNF442, FXYD2, FAM184A, MTUS1, NFAM1, SNX15, NUMB,
DPEP2, GTF2H3, EIF2B1, RREB1, ZBTB48, PFKL, NMD3, DZIP3, CIP2A, GIMAP8, DDX19B, SLC24A1, BRMS1L, ODF2, RNF114, CFAP410, ZC3H4, SAPCD2, CUX1, VDAC1, ZFP30, ITM2B, PRCP, DENND6A, HSD17B12,
BABAM1, TIMM10, STARD9, CYTH1, PLEKHA6, TMC4, BATF3, LRRK2, CHMP4C, LBR, SMIM19, SLC20A2, NUDT7, RABEP2, LRRC8B, ZNF202, NECAP1, ZKSCAN8, PRR7, CIMAP3, ZFP91, NDUFC1, NAA15, WDR90, USP16,
VOPP1, KRI1, AP2A1, TBPL1, FAM222B, TYROBP, RGS3, TTC9, JAK3, TMBIM4, PLEKHG6, RINT1, FGGY, RABL3, GTF2E1, COCH, TBC1D1, ZNF652, POGK, ZNF664-RFLNA, ZNF664, CCDC92, CD59, HSPA4L, PPP4R2,
SLC52A2, FBXL6, ACOX3, SARM1, SSBP2, NEK8, REXO1, PIP5KL1, ITGAL, LY6G5C, PLEKHA2, MTMR4, WDR48, SCN11A, TCEA2, CCSAP, TSPO, ZRANB3, R3HDM1, CALCOCO2, POC5, HUWE1, KCNQ1, COXFA4, LGALS3BP,
VAMP7, OGFRL1, DDT, PICALM, TRIM52, LRRFIP2, HUS1, FAM163B, GFPT1, RFX2, OGG1, SPSB2, SHOC2, ZNF317, SLAMF1, SH3RF1, KDM1A, ZNF875, PTPA, CRAT, TPM4, BCL2L1, NAGPA, TUBD1, RPS6KB1,
ERLIN1, AGFG1, ARSG, ILDR1, DYNC2LI1, CCNYL1, TBC1D16, GMEB2, TRMT44, NPC1, MPIG6B, CD55, TBC1D14, RRAGC, PPP1CA, CD53, SPIN4, PPEF2, UCKL1, LUZP1, FBXL4, MTFR1, EEF1A1, TNFRSF11B, COLEC10,
CKAP4, TRIP10, FOXK2, LOC390877, GTF2F1, AARS1, ACVR1B, RSL24D1, ZBED11, TENT5B, SHANK2, RPL27, DTNBP1, DDTL, PI4KB, CCL3, UQCRC2, SMC5, ARNT, SEPHS1, SPN, LRRC37A2, ZNF763, ACKR3, BDH1,
AP1G1, RPS3, CCDC102B, FABP6, GFI1, GLTPD2, HHIP, TADA3, ARPC4-TTLL3, ARPC4, RDH14, ZNF45, TPT1, CTSH, ZSWIM8, TPRN, MAP3K10, SGMS1, LPGAT1, ADGRE2, WWOX, DAZAP1, RPS29, PWWP2A, SENP2
